microRNA set: STK17B
Species: Homo sapiens
Database: miEAA, miRTarBase mature

microRNAs (46):
hsa-miR-20b-5p, hsa-miR-665, hsa-miR-1271-5p, hsa-miR-98-5p, hsa-miR-519d-3p, hsa-miR-4768-3p, hsa-miR-4668-5p, hsa-miR-4257, hsa-miR-3613-3p, hsa-miR-485-5p, hsa-miR-6511a-5p, hsa-miR-377-5p, hsa-miR-371b-5p, hsa-miR-558, hsa-miR-17-5p, hsa-miR-106b-5p, hsa-miR-20a-5p, hsa-miR-656-5p, hsa-miR-2467-3p, hsa-miR-3121-5p, hsa-miR-616-5p, hsa-miR-3612, hsa-miR-3929, hsa-miR-302f, hsa-miR-373-5p,
hsa-miR-1247-3p, hsa-miR-192-5p, hsa-miR-93-5p, hsa-miR-593-5p, hsa-miR-650, hsa-miR-4487, hsa-miR-183-5p, hsa-miR-4448, hsa-miR-96-5p, hsa-miR-1910-3p, hsa-miR-6884-5p, hsa-miR-4524b-3p, hsa-miR-4329, hsa-miR-3160-3p, hsa-miR-6086, hsa-miR-4524a-3p, hsa-miR-4478, hsa-miR-1827, hsa-miR-4695-5p, hsa-miR-182-5p, hsa-miR-219b-3p
